# PPP4R2

Organism: Homo sapiens
Source: miEAA, miRTarBase mature

microRNAs (21):
- hsa-miR-186-5p
- hsa-miR-4662a-5p
- hsa-miR-1304-3p
- hsa-miR-9-5p
- hsa-miR-374c-5p
- hsa-miR-655-3p
- hsa-miR-1285-5p
- hsa-miR-5011-5p
- hsa-miR-5580-3p
- hsa-miR-3124-3p
- hsa-miR-561-3p
- hsa-miR-369-3p
- hsa-miR-548at-5p
- hsa-miR-190a-3p
- hsa-miR-567
- hsa-miR-297
- hsa-miR-3924
- hsa-miR-1277-5p
- hsa-miR-1277-3p
- hsa-miR-1238-3p
- hsa-miR-670-3p
